Organism: Homo sapiens
Source: Gene Ontology annotations
Aspect: biological process
Evidence codes: IEA electronic annotation

Genes annotated directly (1):
- LTBR (lymphotoxin beta receptor): involved in, IEA

Further genes annotated to more specific terms (37):
CDH17, ZBTB1, SOD1, CXCR5, FGF10, EPHB3, SIX1, HAND2, RIPK3, TBX1, TCF21, NKX2-5, PDPN, HES1, CITED2, SBDS, ADAM17, FADD, BAP1, LRP5, FOXI3, PTPRC, TRAF3IP2, RET, TGFBR1,
FOXE1, TP53, FOXN1, SHH, LRRC17, NFKBIZ, RORC, PITX2, ARTN, AIRE, TGFB1, PCID2

GO term: hematopoietic or lymphoid organ development
The process whose specific outcome is the progression of any organ involved in hematopoiesis (also known as hemopoiesis) or lymphoid cell activation over time, from its formation to the mature structure. Such development includes differentiation of resident cell types (stromal cells) and of migratory cell types dependent on the unique microenvironment afforded by the organ for their proper differentiation.
Identifier: GO:0048534
Synonyms: haematopoietic or lymphoid organ development; haemopoietic or lymphoid organ development; hemopoietic or lymphoid organ development
Parent terms: is a animal organ development; part of immune system development
Child terms with annotated genes: lymph node development (7); spleen development (12); mucosa-associated lymphoid tissue development (3); thymus development (16); bone marrow development (5)
